microRNA set: glucose metabolic process (GO:0006006)
Species: Mus musculus
Database: miEAA, GO Annotations indirect mature

microRNAs (156):
mmu-miR-15a-5p mmu-miR-466k mmu-miR-292a-5p mmu-miR-200b-3p mmu-miR-294-3p mmu-miR-466l-3p mmu-miR-291b-3p mmu-miR-297a-5p mmu-miR-122-5p mmu-miR-495-3p mmu-miR-599 mmu-miR-466q mmu-miR-466f-5p mmu-miR-759 mmu-miR-466n-3p mmu-miR-466b-5p mmu-miR-706 mmu-miR-384-3p mmu-miR-342-3p mmu-miR-29b-1-5p mmu-miR-878-5p mmu-miR-290a-5p mmu-miR-504-5p mmu-miR-10a-5p mmu-miR-101b-3p
mmu-let-7c-5p mmu-miR-340-5p mmu-miR-26a-5p mmu-miR-129-1-3p mmu-miR-339-5p mmu-miR-5135 mmu-miR-3082-5p mmu-miR-10b-5p mmu-miR-124-3p mmu-miR-466p-3p mmu-miR-125b-5p mmu-miR-144-3p mmu-miR-669f-3p mmu-miR-3074-2-3p mmu-miR-694 mmu-miR-3089-5p mmu-miR-342-5p mmu-miR-3064-5p mmu-miR-297b-3p mmu-miR-804 mmu-miR-466o-3p mmu-miR-5125 mmu-miR-101a-3p mmu-miR-381-3p mmu-miR-139-5p
mmu-miR-1195 mmu-miR-467b-5p mmu-miR-3076-5p mmu-miR-466b-3p mmu-miR-105 mmu-miR-7b-5p mmu-miR-324-3p mmu-miR-669c-3p mmu-miR-182-5p mmu-miR-302b-3p mmu-miR-301b-3p mmu-miR-3087-3p mmu-miR-27a-5p mmu-miR-465b-5p mmu-miR-149-5p mmu-miR-665-3p mmu-miR-5106 mmu-miR-17-5p mmu-miR-3110-5p mmu-miR-1199-5p mmu-miR-223-3p mmu-miR-3102-3p mmu-miR-344d-3p mmu-miR-466f mmu-miR-199a-3p
mmu-miR-703 mmu-miR-129-5p mmu-miR-362-5p mmu-miR-20a-5p mmu-miR-466i-5p mmu-miR-24-3p mmu-miR-214-3p mmu-miR-466c-5p mmu-miR-3095-5p mmu-miR-7001-3p mmu-miR-3085-3p mmu-miR-451a mmu-miR-467h mmu-miR-129-2-3p mmu-miR-467g mmu-miR-22-3p mmu-miR-466a-3p mmu-miR-297b-5p mmu-miR-539-3p mmu-miR-465a-5p mmu-miR-200c-3p mmu-miR-466i-3p mmu-miR-297c-5p mmu-miR-350-3p mmu-miR-483-5p
mmu-miR-1969 mmu-miR-466c-3p mmu-miR-302a-3p mmu-miR-449a-5p mmu-let-7b-5p mmu-miR-1224-5p mmu-miR-466l-5p mmu-miR-344b-3p mmu-miR-466o-5p mmu-miR-208a-5p mmu-miR-546 mmu-miR-141-3p mmu-miR-465c-5p mmu-miR-467e-5p mmu-miR-298-5p mmu-miR-296-3p mmu-miR-106b-5p mmu-miR-3059-5p mmu-miR-875-5p mmu-miR-410-3p mmu-miR-3101-5p mmu-miR-103-3p mmu-miR-29a-3p mmu-miR-466d-3p mmu-miR-344e-3p
mmu-miR-466f-3p mmu-miR-128-3p mmu-miR-1b-5p mmu-miR-329-3p mmu-miR-295-3p mmu-miR-150-5p mmu-miR-466e-3p mmu-miR-466m-3p mmu-miR-3470a mmu-miR-709 mmu-miR-691 mmu-miR-338-3p mmu-miR-19a-3p mmu-miR-1970 mmu-miR-29b-3p mmu-miR-5127 mmu-miR-873a-5p mmu-miR-377-3p mmu-miR-181b-5p mmu-miR-291a-3p mmu-miR-466d-5p mmu-miR-302d-3p mmu-miR-467f mmu-miR-362-3p mmu-miR-425-5p
mmu-miR-3064-3p mmu-miR-210-3p mmu-miR-351-5p mmu-miR-1933-3p mmu-miR-484 mmu-miR-155-5p
